Structure: VB10
Species: Caenorhabditis elegans
Database: WormBase anatomy annotations
Description: Ventral cord motor neuron, innervates ventral body muscles
Identifier: WBbt:0004625
Parent terms: is a ventral cord neuron; is a VB neuron

Genes expressed here (17):
- del-1 (Amiloride-sensitive sodium channel subunit alpha;Degenerin del-1): WBPaper00051453 | enriched, WBPaper00066550
- cho-1 (High-affinity choline transporter 1): WBPaper00049020
- unc-17 (Vesicular acetylcholine transporter unc-17): WBPaper00049020 | enriched, WBPaper00061651
- bnc-1 (Basonuclin zinc finger protein homolog): WBPaper00051453 | enriched, WBPaper00061651
- mab-5 (Homeobox protein mab-5): WBPaper00060123; WBPaper00062521 | enriched, WBPaper00066550
- acr-2 (Acetylcholine receptor subunit beta-type acr-2): WBPaper00060815
- ceh-12 (Homeobox domain-containing protein;Homeobox protein ceh-12): WBPaper00029115; WBPaper00060123 | enriched, WBPaper00061651
- pag-3 (Zinc finger protein GFI1 homolog pag-3): WBPaper00002800; WBPaper00005229
- ace-2 (Carboxylic ester hydrolase): WBPaper00049020
- dbl-1 (Protein dbl-1): WBPaper00003401
- exc-7 (RRM domain-containing protein): WBPaper00058767 | enriched, WBPaper00061651
- lin-41 (Protein lin-41): WBPaper00061922
- acr-5 (Acetylcholine receptor subunit alpha-type acr-5): WBPaper00060815
- lin-39 (Homeobox protein lin-39): WBPaper00059042
- flp-3 (TPLGTMRF-amide): WBPaper00060815
- cfi-1 (AT-rich interactive domain-containing protein cfi-1): WBPaper00051453
- unc-6 (Netrin unc-6): WBPaper00002378 | enriched, WBPaper00066550

Genes expressed here: WBPaper00060123 (19):
ceh-20, ceh-21, ceh-82, unc-62, ceh-74, ceh-44, ceh-89, ceh-18, ceh-30, ceh-100, ceh-39, zfh-2, ceh-38, nsy-7, vab-3, ceh-48, ceh-88, ceh-41, ceh-58

Genes expressed here: enriched, WBPaper00061651 (178):
chdp-1, lgg-1, aqp-7, snap-1, rilp-1, cgp-1, nssp-78, M04F3.4, F35A5.8, his-72, C24A3.2, dhs-17, slfl-5, cdka-1, tos-1, ldh-1, ubql-1, unc-44, cpx-1, soem-1, F45E1.1, C35B1.2, ipgm-1, flp-11, hsp-1,
blos-2, tsp-7, acly-1, eat-6, scp-1, hxk-1, pck-1, Y55B1BR.6, crt-1, F53C3.6, aip-1, nra-1, unc-76, C13A2.12, rplp-0, snb-1, mdt-26, R107.5, Y119C1B.3, T01C1.4, unc-13, lec-3, T28D6.5, lgc-31, C01C4.3,
tent-5, twk-48, F58B3.6, nlp-15, F17C11.11, F54E4.4, T19C3.3, mdh-1, cle-1, hmg-1.1, F47D12.3, F55C12.4, azin-1, txt-13, oaz-1, unc-69, mbf-1, W02C12.2, hsp-110, spc-1, twk-49, gpd-2, nanp-1, hsp-90, ran-1,
F22B5.4, K09F6.9, hex-1, hsp-4, cebp-1, vps-60, asic-1, zyx-1, F40A3.4, C05C12.6, Y53F4B.51, pdi-3, oig-5, gpc-2, flp-18, hil-2, pgk-1, hsp-3, ccb-1, hsp-16.41, ND6, K07C11.7, nssp-12, W05H12.1, ric-4,
dap-1, fat-1, ZC155.2, kpc-1, ssb-1, dmsr-2, linc-7, MTCE.7, pab-2, unc-41, Y53F4B.14, snt-1, eef-1A.2, his-24, dars-1, zip-2, C30E1.9, nssp-21, nlp-71, hil-3, ttll-12, hsp-16.2, cka-2, C37C3.2, let-70,
twk-30, rop-1, lep-5, frm-1, pfk-1.1, mvk-1, flp-9, F52A8.3, tpi-1, madd-4, C53C7.5, drap-1, pdi-6, K09F6.13, F53C3.4, unc-80, hsp-16.11, twk-29, aldo-1, gar-2, nlp-58, zig-8, ubq-1, mec-1, sod-4,
enol-1, K09F6.10, F41B4.3, F14B4.1, pan-1, unc-116, glb-22, rab-3, clip-1, xbp-1, mihp-1, F26H9.5, gpr-158, nrx-1, F08D12.12, tba-2, F08G5.3, par-5, dnj-13, tbb-2, nep-21, pygl-1, unc-108, unc-1, mec-12,
vnut-1, ftt-2, ZK287.1

Genes expressed here: enriched, WBPaper00061651; WBPaper00066550 (17):
- DH11.5 (C2 domain-containing protein)
- F38B6.17 (ncRNA)
- F38B6.2 (uncharacterized protein)
- F43C9.2 (Calmodulin;EF-hand domain-containing protein)
- gem-4 (Nicotinic receptor-associated protein 1)
- hsp-70 (Heat shock protein 70)
- jnk-1 (Stress-activated protein kinase jnk-1)
- lin-15A (Protein lin-15A)
- lin-15B (Protein lin-15B)
- mfsd-6 (Major facilitator superfamily associated domain-containing protein)
- nlp-21 (Neuropeptide-Like Protein)
- nlp-9 (Neuropeptide-Like Protein)
- twk-43 (Potassium channel domain-containing protein)
- twk-46 (Two pore potassium channel protein sup-9)
- VM106R.1 (BTB domain-containing protein)
- Y43F8B.2 (GSKIP domain-containing protein)
- ZK622.5 (Cadherin domain-containing protein)

Genes expressed here: enriched, WBPaper00066550 (81):
- zzz-1 (G-protein coupled receptors family 1 profile domain-containing protein)
- rfip-1 (FIP-RBD domain-containing protein)
- T20B3.14 (Neuropeptide-Like Protein)
- Y54E2A.10 (uncharacterized protein)
- msa-1 (uncharacterized protein)
- F10G8.8 (PH domain-containing protein)
- mig-39 (HAT C-terminal dimerization domain-containing protein;Zinc finger BED domain-containing protein 39)
- K01F9.2 (uncharacterized protein)
- unc-54 (Myosin-4)
- C08G9.1 (Activin_recp domain-containing protein)
- K12H6.6 (TLC domain-containing protein)
- C29H12.6 (uncharacterized protein)
- cwn-1 (Protein Wnt-1)
- ZK1320.13 (Purkinje cell protein 4-like protein 1)
- F09F9.5 (MARVEL domain-containing protein)
- C47E12.12 (uncharacterized protein)
- nlp-59 (Neuropeptide-Like Protein)
- flp-16 (GQTFVRF-amide)
- nssp-91 (Neuropeptide-Like Protein)
- tlp-1 (Zinc finger protein tlp-1)
- lon-2 (LONg)
- Y54G2A.41 (BMERB domain-containing protein)
- C15H9.9 (Protein sleepless)
- lact-5 (Beta-lactamase-related domain-containing protein)
- Y73B3B.5 (pseudo)
- dmsr-5 (G-protein coupled receptors family 1 profile domain-containing protein)
- F26F12.8 (uncharacterized protein)
- hhat-1 (Protein-cysteine N-palmitoyltransferase HHAT)
- F30A10.3 (Kinase)
- tns-1 (Tensin homolog)
- odr-2 (Homolog of Odr-2 (Two);Protein quiver;Protein sleepless)
- B0432.8 (Deoxyribonuclease TATDN3)
- K09E4.4 (Alpha-N-acetylglucosaminidase)
- ccep-135 (uncharacterized protein)
- pck-2 (Phosphoenolpyruvate carboxykinase)
- glb-23 (Globin domain-containing protein)
- cal-8 (EF-hand domain-containing protein)
- bath-15 (BTB and MATH domain-containing protein 15;BTB domain-containing protein)
- lron-10 (eLRR (extracellular Leucine-Rich Repeat) ONly)
- viln-1 (HP domain-containing protein)
- F38B6.19 (ncRNA)
- selt-1.2 (Thioredoxin reductase-like selenoprotein T homolog selt-1.2)
- ccb-2 (SH3 domain-containing protein)
- F43G6.4 (uncharacterized protein)
- pugs-1 (Multicopper oxidase;uncharacterized protein)
- dop-3 (Dopamine receptor 3)
- T10B10.4 (Glycine N-acyltransferase-like protein)
- far-1 (Fatty-acid and retinol-binding protein 1)
- trhr-1 (Thyrotropin-releasing hormone receptor)
- Y43F8B.1 (MIF4G domain-containing protein;Prion-like-(Q/N-rich)-domain-bearing protein;Titin;ZM domain-containing protein)
- H43I07.4 (uncharacterized protein)
- linc-22 (ncRNA)
- rmh-1 (RecQ-mediated genome instability protein 1 homolog)
- ctnb-1 (Beta-catenin-like protein 1 N-terminal domain-containing protein)
- F21D12.3 (Amino acid transporter transmembrane domain-containing protein)
- gnrr-4 (G-protein coupled receptors family 1 profile domain-containing protein)
- far-2 (Fatty-acid and retinol-binding protein 2)
- pgal-1 (putative peptidyl-alpha-hydroxyglycine alpha-amidating lyase pgal-1)
- acr-20 (AcetylCholine Receptor)
- srj-29 (Serpentine Receptor, class J)
- sbt-1 (Neuroendocrine protein 7B2)
- C04E6.7 (HAD family phosphatase)
- Y47A7.2 (Venom polypeptide)
- M03F8.6 (Neur_chan_LBD domain-containing protein)
- F36G3.2 (GNAT family N-acetyltransferase)
- cyk-7 (Cytokinesis defective protein 7)
- flp-14 (KHEYLRF-amide 4)
- K02A2.5 (uncharacterized protein)
- mgl-3 (G-protein coupled receptors family 3 profile domain-containing protein)
- T14B4.8 (ANAPC4_WD40 domain-containing protein;DPPIV_N domain-containing protein)
- C06E7.2 (uncharacterized protein)
- F10E9.12 (DUF7107 domain-containing protein)
- vab-23 (C4H2-type domain-containing protein)
- ncs-3 (EF-hand domain-containing protein)
- R04E5.8 (ATP-dependent RNA helicase RhlE;JmjC domain-containing protein)
- kvs-2 (BTB domain-containing protein)
- cdh-1 (Cadherin domain-containing protein)
- F16B3.3 (Homolog of Odr-2 (Two))
- F19C6.3 (VWFC domain-containing protein)
- inpp-1 (Inositol polyphosphate-related phosphatase domain-containing protein)
- ZK265.7 (NAM-associated domain-containing protein)
